Organism: Homo sapiens
Source: miEAA, GO Annotations indirect mature

microRNAs (1):
hsa-miR-92a-3p

microRNA set: deoxyribonucleoside monophosphate catabolic process (GO:0009159)
